Organism: Xenopus tropicalis
Source: Gene Ontology annotations
Aspect: biological process
Evidence codes: IBA biological aspect of ancestor; IDA direct assay; IEA electronic annotation; ISS sequence or structural similarity

Genes annotated directly (2):
- otop3 (otopetrin 3): acts upstream of or within, IDA PMID:30973323; IEA | involved in, IBA
- hvcn1 (hydrogen voltage gated channel 1): acts upstream of or within, IEA; ISS | involved in, IBA

Genes annotated directly: acts upstream of or within, IEA | involved in, IBA (14):
atp6v0e1 atp6v0e2 atp6v1a atp6v1al atp6v1b1 atp6v1b2 atp6v1e1 LOC100496331 LOC100496487 LOC101731580 LOC101731639 otop1 otop1.2 otop2

Genes annotated directly: acts upstream of or within, IEA (33):
- atp5f1a (ATP synthase F1 subunit alpha)
- atp5f1b (ATP synthase F1 subunit beta)
- atp5mc2 (ATP synthase membrane subunit c locus 2)
- atp5mc3 (ATP synthase membrane subunit c locus 3)
- atp6v0a1 (ATPase, H+ transporting, lysosomal V0 subunit a1)
- atp6v0a2 (ATPase H+ transporting V0 subunit a2)
- atp6v0a4 (ATPase H+ transporting V0 subunit a4)
- atp6v0b (ATPase, H+ transporting, lysosomal 21kDa, V0 subunit b)
- atp6v0c (ATPase, H+ transporting, lysosomal 16kDa, V0 subunit c)
- atp6v0d1 (ATPase, H+ transporting, lysosomal 38kDa, V0 subunit d1)
- atp6v0d2 (ATPase, H+ transporting, lysosomal 38kDa, V0 subunit d2)
- atp6v1c1 (ATPase, H+ transporting, lysosomal 42kDa, V1 subunit C1)
- atp6v1c2 (ATPase, H+ transporting, lysosomal 42kDa, V1 subunit C2)
- atp6v1f (ATPase, H+ transporting, lysosomal 14kDa, V1 subunit F)
- atp6v1g1 (ATPase, H+ transporting, lysosomal 13kDa, V1 subunit G1)
- atp6v1g2 (ATPase H+ transporting V1 subunit G2)
- atp6v1g3 (ATPase, H+ transporting, lysosomal 13kDa, V1 subunit G3)
- atp6v1h (ATPase, H+ transporting, lysosomal 50/57kDa, V1 subunit H)
- LOC100490887 (NAD(P) transhydrogenase, mitochondrial)
- nnt (nicotinamide nucleotide transhydrogenase)
- slc9a1 (solute carrier family 9 member 1)
- slc9a2 (solute carrier family 9 member A2)
- slc9a2l (solute carrier family 9 member A2 like)
- slc9a3 (solute carrier family 9 member A3)
- slc9a4 (solute carrier family 9 member A4)
- slc9a5 (solute carrier family 9 member A5)
- slc9a6 (solute carrier family 9, subfamily A (NHE6, cation proton antiporter 6), member 6)
- slc9a7 (solute carrier family 9 member A7)
- slc9a8 (solute carrier family 9 member 8)
- slc9a9 (solute carrier family 9, subfamily A (NHE9, cation proton antiporter 9), member 9)
- slc9b2 (solute carrier family 9 member B2)
- slc9d1 (solute carrier family 9 member D1)
- tcirg1 (T cell immune regulator 1, ATPase H+ transporting V0 subunit a3)

Genes annotated directly: involved in, IBA (6):
atp12al, atp1a1, atp1a2, atp1a3, atp4a, slc36a1

Further genes annotated to more specific terms (3):
ndufs7, mt-nd4, mt-nd5

GO term: proton transmembrane transport
The directed movement of a proton across a membrane.
Identifier: GO:1902600
Synonyms: hydrogen ion transmembrane transport; hydrogen transmembrane transport
Parent terms: is a monoatomic cation transmembrane transport
Child terms with annotated genes: energy coupled proton transmembrane transport, against electrochemical gradient (3); synaptic vesicle lumen acidification (4)
